Organism: Arabidopsis thaliana
Source: Gene Ontology annotations
Aspect: biological process
Evidence codes: IBA biological aspect of ancestor; IEA electronic annotation; IGI genetic interaction; IMP mutant phenotype

Genes annotated directly (7):
- ERF1-2 (eukaryotic release factor 1-2): acts upstream of or within, IGI with SGD:S000000347 PMID:15474304 | involved in, IEA
- ERF1-3 (eukaryotic release factor 1-3): acts upstream of or within, IGI with SGD:S000000347 PMID:15474304 | involved in, IEA
- ERF1-1 (eukaryotic release factor 1-1): acts upstream of or within, IGI with SGD:S000000347 PMID:15474304 | involved in, IEA
- AT1G56350 (Peptide chain release factor 2): involved in, IEA; IBA
- APG3 (Peptide chain release factor 1): acts upstream of or within, IGI with UniProtKB:P0A7I0 PMID:17450416 | involved in, IEA
- AT3G13440 (S-adenosyl-L-methionine-dependent methyltransferases superfamily protein): acts upstream of or within, IMP PMID:31968122
- HCF109 (high chlorophyll fluorescent 109): acts upstream of or within, IMP PMID:12468741 | involved in, IEA; IBA

Genes annotated directly: involved in, IBA (4):
- ABCE1 (RNAse l inhibitor protein 1)
- ABCE2 (RNAse l inhibitor protein 2)
- AT1G18070 (Translation elongation factor EF1A/initiation factor IF2gamma family protein)
- RRF (ribosome recycling factor, chloroplast precursor)

Genes annotated directly: involved in, IEA (4):
- AT1G33330 (Class I peptide chain release factor)
- AT1G62850 (Class I peptide chain release factor)
- AT2G47020 (Peptide chain release factor 1)
- PrfB3 (peptide chain release factor)

GO term: translational termination
The process resulting in the release of a polypeptide chain from the ribosome, usually in response to a termination codon (UAA, UAG, or UGA in the universal genetic code).
Identifier: GO:0006415
Synonyms: translation termination; translational complex disassembly
Parent terms: is a protein-containing complex disassembly; part of translation
Child terms with annotated genes: cytoplasmic translational termination (3)
